CREB1
Homo sapiens, Enrichr library Transcription Factor PPIs

Set type: proteins that physically interact with the named protein or belong to its complex

Genes (134):
- ABL1 (ABL proto-oncogene 1, non-receptor tyrosine kinase)
- AKT1 (AKT serine/threonine kinase 1)
- ATF1 (activating transcription factor 1)
- ATF2 (activating transcription factor 2)
- ATF6 (activating transcription factor 6)
- ATF7 (activating transcription factor 7)
- ATF7IP (activating transcription factor 7 interacting protein)
- ATM (ATM serine/threonine kinase)
- ATR (ATR checkpoint kinase)
- ATXN3 (ataxin 3)
- BARX2 (BARX homeobox 2)
- BRCA1 (BRCA1 DNA repair associated)
- BRD10 (bromodomain containing 10)
- BSX (brain specific homeobox)
- CAMK1 (calcium/calmodulin dependent protein kinase I)
- CAMK2A (calcium/calmodulin dependent protein kinase II alpha)
- CAMK2B (calcium/calmodulin dependent protein kinase II beta)
- CAMK2D (calcium/calmodulin dependent protein kinase II delta)
- CAMK2G (calcium/calmodulin dependent protein kinase II gamma)
- CAMK4 (calcium/calmodulin dependent protein kinase IV)
- CARM1 (coactivator associated arginine methyltransferase 1)
- CCDC6 (coiled-coil domain containing 6)
- CD74 (CD74 molecule)
- CEBPB (CCAAT enhancer binding protein beta)
- CHD3 (chromodomain helicase DNA binding protein 3)
- CHD8 (chromodomain helicase DNA binding protein 8)
- CIITA (class II major histocompatibility complex transactivator)
- CREBBP (CREB binding lysine acetyltransferase)
- CREM (cAMP responsive element modulator)
- CRTC1 (CREB regulated transcription coactivator 1)
- CSNK1A1 (casein kinase 1 alpha 1)
- CSNK2A1 (casein kinase 2 alpha 1)
- DACH1 (dachshund family transcription factor 1)
- DAXX (death domain associated protein)
- DR1 (down-regulator of transcription 1)
- DYRK1A (dual specificity tyrosine phosphorylation regulated kinase 1A)
- DYRK3 (dual specificity tyrosine phosphorylation regulated kinase 3)
- EDF1 (endothelial differentiation related factor 1)
- EP300 (EP300 lysine acetyltransferase)
- ERG28 (ergosterol biosynthesis 28 homolog)
- FHL2 (four and a half LIM domains 2)
- FHL3 (four and a half LIM domains 3)
- FHL5 (four and a half LIM domains 5)
- GATA1 (GATA binding protein 1)
- GDNF (glial cell derived neurotrophic factor)
- GLI2 (GLI family zinc finger 2)
- GSK3A (glycogen synthase kinase 3 alpha)
- GSK3B (glycogen synthase kinase 3 beta)
- GTF2A1 (general transcription factor IIA subunit 1)
- GTF2B (general transcription factor IIB)
- GTF2F2 (general transcription factor IIF subunit 2)
- H3C2 (H3 clustered histone 2)
- HDAC1 (histone deacetylase 1)
- HDAC2 (histone deacetylase 2)
- HDAC4 (histone deacetylase 4)
- HDAC6 (histone deacetylase 6)
- HDAC8 (histone deacetylase 8)
- HIPK2 (homeodomain interacting protein kinase 2)
- HIPK3 (homeodomain interacting protein kinase 3)
- HNF1B (HNF1 homeobox B)
- HPS6 (HPS6 biogenesis of lysosomal organelles complex 2 subunit 3)
- JUN (Jun proto-oncogene, AP-1 transcription factor subunit)
- KAT5 (lysine acetyltransferase 5)
- KCNIP3 (potassium voltage-gated channel interacting protein 3)
- MAP3K8 (mitogen-activated protein kinase kinase kinase 8)
- MAPK14 (mitogen-activated protein kinase 14)
- MAPKAPK2 (MAPK activated protein kinase 2)
- MECP2 (methyl-CpG binding protein 2)
- MED15 (mediator complex subunit 15)
- MEIS1 (Meis homeobox 1)
- MITF (melanocyte inducing transcription factor)
- MTF2 (metal response element binding transcription factor 2)
- MYC (MYC proto-oncogene, bHLH transcription factor)
- MYOD1 (myogenic differentiation 1)
- NFYA (nuclear transcription factor Y subunit alpha)
- NOTCH2 (notch receptor 2)
- NR3C1 (nuclear receptor subfamily 3 group C member 1)
- PDX1 (pancreatic and duodenal homeobox 1)
- PIAS1 (protein inhibitor of activated STAT 1)
- POGZ (pogo transposable element derived with ZNF domain)
- POU2F1 (POU class 2 homeobox 1)
- POU5F1 (POU class 5 homeobox 1)
- PPP1CA (protein phosphatase 1 catalytic subunit alpha)
- PPP1CC (protein phosphatase 1 catalytic subunit gamma)
- PPP2R5C (protein phosphatase 2 regulatory subunit B'gamma)
- PPP3R1 (protein phosphatase 3 regulatory subunit B, alpha)
- PRKACA (protein kinase cAMP-activated catalytic subunit alpha)
- PRKCB (protein kinase C beta)
- PRKCE (protein kinase C epsilon)
- PRKD1 (protein kinase D1)
- PRKG1 (protein kinase cGMP-dependent 1)
- PRKG2 (protein kinase cGMP-dependent 2)
- RAB1A (RAB1A, member RAS oncogene family)
- RBBP4 (RB binding protein 4, chromatin remodeling factor)
- RECQL5 (RecQ like helicase 5)
- RFX3 (regulatory factor X3)
- RGS13 (regulator of G protein signaling 13)
- RNF111 (ring finger protein 111)
- RPS6KA1 (ribosomal protein S6 kinase A1)
- RPS6KA2 (ribosomal protein S6 kinase A2)
- RPS6KA3 (ribosomal protein S6 kinase A3)
- RPS6KA4 (ribosomal protein S6 kinase A4)
- RPS6KA5 (ribosomal protein S6 kinase A5)
- SGK1 (serum/glucocorticoid regulated kinase 1)
- SGK2 (serum/glucocorticoid regulated kinase 2)
- SGK3 (serum/glucocorticoid regulated kinase family member 3)
- SIRT1 (sirtuin 1)
- SMARCA4 (SWI/SNF related BAF chromatin remodeling complex subunit ATPase 4)
- SMARCA5 (SNF2 related chromatin remodeling ATPase 5)
- SOX9 (SRY-box transcription factor 9)
- SP1 (Sp1 transcription factor)
- SRA1 (steroid receptor RNA activator 1)
- SREBF2 (sterol regulatory element binding transcription factor 2)
- SRF (serum response factor)
- SUMO1 (small ubiquitin like modifier 1)
- SUZ12 (SUZ12 polycomb repressive complex 2 subunit)
- TAF1 (TATA-box binding protein associated factor 1)
- TAF4 (TATA-box binding protein associated factor 4)
- THRA (thyroid hormone receptor alpha)
- TOX4 (TOX high mobility group box family member 4)
- TP53 (tumor protein p53)
- TRIM22 (tripartite motif containing 22)
- TSSK4 (testis specific serine kinase 4)
- UBC (ubiquitin C)
- UBE2I (ubiquitin conjugating enzyme E2 I)
- ULK2 (unc-51 like autophagy activating kinase 2)
- VIM (vimentin)
- YY1 (YY1 transcription factor)
- ZHX1 (zinc fingers and homeoboxes 1)
- ZMYM2 (zinc finger MYM-type containing 2)
- ZNF35 (zinc finger protein 35)
- ZNF436 (zinc finger protein 436)
- ZNF451 (zinc finger protein 451)
- ZNF92 (zinc finger protein 92)
